Organism: Homo sapiens
Source: Enrichr library Rummagene signatures
Set type: gene sets mined from supplementary tables of open-access papers
Resource: https://rummagene.com/

Labelled up (738):
ABCA5, ABCB6, ABCC2, ABCC5, ABCG1, ABCG2, ABHD3, ABHD4, ABLIM3, ABTB1, ACAP2, ACBD4, ACP6, ACSL1, ACSL3, ACSS2, ACTR6, ADAM17, ADAM23, ADGRV1, AGTPBP1, AHCYL1, AKR1B1, AKR1B10, AKR1B15,
AKR1C1, AKR1C2, AKR1C3, AKR1C4, ALCAM, ALDH3A2, ALS2, ALS2CL, AMDHD2, ANKRD23, ANO6, APOE, APPBP2, ARHGAP29, ARHGAP35, ARID4A, ARL6, ARL6IP5, ARL8B, ARMCX1, ARMCX3, ARRDC3, ARRDC4, ASAH1, ASF1A,
ASNS, ATG14, ATG2B, ATG4A, ATG9B, ATOSA, ATP1B1, ATP6V0E1, ATP6V1A, ATP6V1C1, ATP6V1E1, ATP8B2, ATXN3, BBS4, BBX, BCAR3, BCL6, BDH2, BEST1, BEX4, BICDL2, BIRC2, BLOC1S5, BMI1, BRWD1,
BRWD3, BTG1, C1GALT1, C2, CA4, CA5B, CAB39, CACNG1, CACUL1, CALCOCO1, CALU, CAMLG, CAPN7, CARMIL3, CAST, CATSPERG, CCDC183, CCDC186, CCDC90B, CCDC93, CCNB1IP1, CCNG1, CCNG2, CCNI, CCPG1,
CCSER2, CD164, CD24, CD44, CD46, CDC37L1, CDC50A, CEACAM1, CEACAM5, CEACAM6, CEACAM7, CEBPZOS, CENATAC, CEP170, CEP95, CGGBP1, CHD2, CHM, CHUK, CHURC1, CLCN6, CLDND1, CLEC7A, CLMN, CMBL,
CMTM6, COL11A2, COL7A1, COMMD3, COMMD3-BMI1, COPS2, CPEB2, CPEB4, CPXM2, CRBN, CREBZF, CSRNP2, CTAGE1, CTAGE15, CTAGE4, CTAGE6, CTAGE8, CTAGE9, CTSL, CTSV, CTTNBP2NL, CUL4B, CUTC, CYP1A1, CYP1A2,
CYP1B1, CYP3A5, CYP4F11, CYP4F12, CYP4F2, CYP51A1, DCUN1D1, DCUN1D4, DDIT3, DDIT4, DENND10, DENND10P1, DENND3, DENND4C, DGKE, DHRS7, DHX40, DMTF1, DNAJB9, DNAJC10, DNAJC16, DNAJC25, DNAJC25-GNG10, DOP1B, DPY19L4,
DPYSL2, DRAM1, DRAM2, DSTN, DTWD1, DUSP10, DYNC2LI1, DYRK2, EDEM3, EFR3A, EID3, EIF1B, EIF3E, EIF4A2, EIF5, ELF3, ENPP5, ENTPD1, ENTPD4, EPAS1, EPB41L5, ERGIC2, ETFA, EZH1, FAM107B,
FAM110C, FAM149B1, FAM171B, FAM177A1, FAM184A, FAM199X, FAM220A, FAM220BP, FAM227B, FAM229B, FAM8A1, FAM91A1, FBXL13, FBXL20, FBXO2, FBXO3, FBXO44, FBXO48, FECH, FEM1B, FEZ2, FMO4, FNBP4, FNIP1, FOXN2,
FOXN3, FOXO4, FPGT, FRMD3, FTH1, FTL, FUT8, FYN, GABARAPL1, GABARAPL2, GABARAPL3, GABBR1, GADD45A, GALNT3, GCA, GCLC, GCLM, GCSH, GDE1, GDF15, GET1, GINM1, GLCCI1, GLO1, GLRX,
GLS, GNA13, GNE, GNS, GOLM2, GOLPH3L, GOPC, GPBP1L1, GPNMB, GPR137B, GPX2, GRAMD2B, GREP1, GSKIP, GSTM3, GSTM4, GTF2H1, GULP1, H4C1, H4C11, H4C12, H4C13, H4C14, H4C15, H4C16,
H4C2, H4C3, H4C4, H4C5, H4C6, H4C8, H4C9, HABP4, HBP1, HEATR5A, HEATR5B, HECA, HERC4, HILPDA, HINT3, HMOX1, HPS3, HS6ST3, HSDL1, HSPA13, HTATIP2, HYCC2, ICA1, IDH1, IFRD1,
IFT57, IFTAP, IL6R, INPP4A, INSIG1, INSIG2, INTS6, INTS8, IQCN, ITCH, ITFG1, ITGAV, ITM2B, ITPRIPL2, JAG1, JAKMIP3, JMY, KCMF1, KCNS3, KDM5B, KIAA0232, KIAA1217, KIAA1958, KIF3A, KIF3C,
KIFC2, KLHDC2, KLHL12, KLHL24, KLHL5, KLHL7, KLRG2, KTN1, LAMA3, LAMP2, LARP4, LARP6, LEPROT, LETMD1, LGALSL, LHFPL2, LIMA1, LNPK, LOXL2, LPIN1, LRIG2, LRP11, LRP2, LTA4H, LURAP1L,
LYSMD3, LYST, MACIR, MAF, MAL2, MAN1A1, MAN2C1, MANBA, MAP1B, MAP1LC3B, MAP1LC3B2, MAP2, MAP3K2, MAPK6, MBOAT1, MBTD1, ME1, MEAF6, METTL14, METTL5, METTL9, MFN1, MFSD11, MGST1, MIA2,
MIA3, MIMS2, MINDY3, MINPP1, MITF, MLLT10, MLLT11, MOB1A, MPP3, MPP7, MRPL42, MRS2, MSMO1, MTIF3, MXD1, MXI1, MYLIP, MYO15B, MYSM1, NAA30, NABP1, NAMPT, NANOS1, NAPG, NBR1,
NCBP2, NCBP2L, NCKAP1, NCOA3, NDRG3, NDUFB5, NEBL, NEK8, NFAT5, NFIL3, NFKBIZ, NHLRC3, NOS3, NPAS1, NPC2, NPNT, NQO1, NR1D2, NRCAM, NRP1, NUCB2, NUFIP2, NUPR1, NXPE3, OGT,
OPTN, ORC4, ORMDL1, OSBPL9, OSER1, P3H1, P4HA1, PABPC1L, PAK2, PANK2, PAQR6, PARP6, PAWR, PBXIP1, PCMTD1, PCMTD2, PCNX1, PCYOX1, PDZD7, PEX1, PEX13, PFDN4, PFKFB2, PGM2L1, PHEX,
PHKB, PHLPP2, PICALM, PIGX, PIK3CA, PINK1, PJA2, PLA2G12A, PLCXD3, PLEKHA8, PLEKHA8P1, PLEKHF1, PNPLA7, POC1B, POMP, POU2F3, PPIC, PPM1A, PPP1R2, PPP1R2B, PPP1R2P1, PPP1R3E, PPT1, PRKAA1, PRKAB2,
PRPF39, PRPF40B, PRXL2A, PSG1, PSG3, PSG4, PSG6, PSG7, PSG8, PSG9, PTGR1, PTK2, PTPN12, R3HDM2, RAB29, RAB2B, RAB30, RAB3IP, RAB5A, RAB9A, RABEP1, RALGAPA1, RALGPS1, RANBP2, RAP1GAP,
RB1CC1, RBL2, RBM48, RCBTB1, RELL1, RFTN1, RHOQ, RIOK3, RIT1, RND3, RNF103, RNF114, RNF146, RNF149, RNF170, RNF19A, RNFT1, RRAGC, RRAGD, RRM2B, RTN4, RWDD1, S1PR3, SAMD12, SAMD8,
SAT1, SC5D, SCARB2, SCIN, SCNN1A, SCOC, SCPEP1, SCYL2, SCYL3, SDCBP, SEC14L1, SEC61A2, SEL1L, SEL1L3, SEMA6A, SENP5, SERINC1, SERINC2, SERINC3, SESN3, SH3BGRL2, SH3YL1, SHOC2, SIKE1, SKIC3,
SLC16A4, SLC17A5, SLC22A4, SLC25A36, SLC25A51, SLC25A52, SLC30A9, SLC33A1, SLC35A3, SLC35A5, SLC35F5, SLC38A2, SLC38A6, SLC44A1, SLC46A3, SLC48A1, SLC6A12, SLC6A6, SLC7A11, SLC7A8, SLC9D1, SLF2, SMIM14, SMIM30, SNAPC3,
SNX25, SNX27, SOAT1, SOS2, SOWAHC, SOX11, SPAG9, SPART, SPG11, SPIRE1, SPRY1, SPTSSA, SRGAP1, SRXN1, SS18L1, STAM2, STARD4, STOM, STX16, STX1A, STX3, STYX, SUCO, SUMF1, SUMO1,
SVBP, SYNJ2BP, TACC1, TACC2, TAOK3, TASOR, TAX1BP1, TBC1D20, TBC1D23, TBC1D9, TCEA1, TCEAL8, TCP11L1, TERF2IP, TESK2, TGIF1, THBS3, THEM4, TIPARP, TLCD2, TM2D1, TMEM106B, TMEM116, TMEM123, TMEM126B,
TMEM135, TMEM161B, TMEM167A, TMEM167B, TMEM25, TMEM260, TMEM263, TMEM37, TMEM39A, TMEM40, TMEM41B, TMEM45B, TMEM50B, TMEM59, TMEM65, TMEM86A, TMOD2, TMPRSS2, TNFRSF11B, TNFSF10, TOR1AIP2, TP53INP1, TPP1, TRAFD1, TRAK2,
TRAPPC6B, TRIM13, TRIM16, TRIM16L, TRIM37, TRIQK, TRPM7, TSC1, TSC22D1, TSC22D3, TSPAN31, TTBK2, TTC14, TTC39C, TUBA4A, TUFT1, TULP4, TXNIP, TXNRD1, UBE2B, UBE2H, UBXN4, UCHL1, UFM1, UGDH,
UGT1A1, UGT1A10, UGT1A3, UGT1A4, UGT1A5, UGT1A6, UGT1A7, UGT1A8, UGT1A9, ULBP1, ULBP2, ULBP3, USP12, USP3, USP53, UST, VAMP4, VEGFA, VMP1, VPS13A, VPS26A, VPS26C, VPS4B, VPS8, VPS9D1,
WASHC4, WDFY1, WDR19, WDR26, WIPI1, WNT6, WSB1, WWP1, YIPF1, YIPF6, YPEL2, YPEL5, ZBTB10, ZBTB21, ZC3H12D, ZFAND1, ZFAND5, ZFAND6, ZFC3H1, ZFP62, ZFP90, ZKSCAN1, ZMAT3, ZMYM5, ZMYND8,
ZNF12, ZNF217, ZNF235, ZNF274, ZNF277, ZNF292, ZNF354A, ZNF770, ZNF780A, ZNF780B, ZNF879, ZNF880, ZNRF2

Gene list: PMC5323210-oncotarget-07-66003-s003.xlsx-Up CKI2mgVSCtrl 48hr-Gene ID
Study: PMC5323210
